Glutamate decarboxylase (GLUL)
Therapeutic Target Database, discontinued target

Gene: GLUL
Synonyms: Glutamateammonia ligase
Class: Carbon-nitrogen ligase
EC number: EC 6.3.1.2
Function: Its role depends on tissue localization: in the brain, it regulates the levels of toxic ammonia and converts neurotoxic glutamate to harmless glutamine, whereas in the liver, it is one of the enzymes responsible for the removal of ammonia. Essential for proliferation of fetal skin fibroblasts. Independently of its glutamine synthetase activity, required for endothelial cell migration during vascular development: acts by regulating membrane localization and activation of the GTPase RHOJ, possibly by promoting RHOJ palmitoylation. May act as a palmitoyltransferase for RHOJ: able to autopalmitoylate and then transfer the palmitoyl group to RHOJ. Plays a role in ribosomal 40S subunit biogenesis. Glutamine synthetase that catalyzes the ATP-dependent conversion of glutamate and ammonia to glutamine.

Drugs by highest clinical status
Discontinued in Phase 2: NLX-P101 (modulator)
